Organism: Homo sapiens
Source: Harmonizome dataset HPO Gene-Disease Associations
Set type: phenotype
Association: gene-phenotype associations by mapping disease genes to disease phenotypes
Measurement: association by data aggregation

Genes (47):
- AIFM1 (apoptosis inducing factor mitochondria associated 1)
- BCS1L (BCS1 ubiquinol-cytochrome c reductase complex chaperone)
- COA5 (cytochrome c oxidase assembly factor 5)
- COX10 (cytochrome c oxidase assembly factor heme A:farnesyltransferase COX10)
- COX14 (cytochrome c oxidase assembly factor COX14)
- COX15 (cytochrome c oxidase assembly factor COX15)
- COX20 (cytochrome c oxidase assembly factor COX20)
- COX6B1 (cytochrome c oxidase subunit 6B1)
- FASTKD2 (FASTK mitochondrial RNA regulator 2)
- FOXRED1 (FAD dependent oxidoreductase domain containing 1)
- GFM1 (G elongation factor mitochondrial 1)
- LRPPRC (leucine rich pentatricopeptide repeat containing)
- MTFMT (mitochondrial methionyl-tRNA formyltransferase)
- MTRFR (mitochondrial translation release factor in rescue)
- NDUFA1 (NADH:ubiquinone oxidoreductase subunit A1)
- NDUFA10 (NADH:ubiquinone oxidoreductase subunit A10)
- NDUFA11 (NADH:ubiquinone oxidoreductase subunit A11)
- NDUFA12 (NADH:ubiquinone oxidoreductase subunit A12)
- NDUFA2 (NADH:ubiquinone oxidoreductase subunit A2)
- NDUFA9 (NADH:ubiquinone oxidoreductase subunit A9)
- NDUFAF1 (NADH:ubiquinone oxidoreductase complex assembly factor 1)
- NDUFAF2 (NADH:ubiquinone oxidoreductase complex assembly factor 2)
- NDUFAF3 (NADH:ubiquinone oxidoreductase complex assembly factor 3)
- NDUFAF4 (NADH:ubiquinone oxidoreductase complex assembly factor 4)
- NDUFAF5 (NADH:ubiquinone oxidoreductase complex assembly factor 5)
- NDUFAF6 (NADH:ubiquinone oxidoreductase complex assembly factor 6)
- NDUFB3 (NADH:ubiquinone oxidoreductase subunit B3)
- NDUFB9 (NADH:ubiquinone oxidoreductase subunit B9)
- NDUFS1 (NADH:ubiquinone oxidoreductase core subunit S1)
- NDUFS2 (NADH:ubiquinone oxidoreductase core subunit S2)
- NDUFS3 (NADH:ubiquinone oxidoreductase core subunit S3)
- NDUFS4 (NADH:ubiquinone oxidoreductase subunit S4)
- NDUFS6 (NADH:ubiquinone oxidoreductase subunit S6)
- NDUFS7 (NADH:ubiquinone oxidoreductase core subunit S7)
- NDUFS8 (NADH:ubiquinone oxidoreductase core subunit S8)
- NDUFV1 (NADH:ubiquinone oxidoreductase core subunit V1)
- NDUFV2 (NADH:ubiquinone oxidoreductase core subunit V2)
- NUBPL (NUBP iron-sulfur cluster assembly factor, mitochondrial)
- PDHA1 (pyruvate dehydrogenase E1 subunit alpha 1)
- PET100 (PET100 cytochrome c oxidase chaperone)
- RARS2 (arginyl-tRNA synthetase 2, mitochondrial)
- RMND1 (required for meiotic nuclear division 1 homolog)
- SCO2 (synthesis of cytochrome C oxidase 2)
- SDHA (succinate dehydrogenase complex flavoprotein subunit A)
- SLC25A19 (solute carrier family 25 member 19)
- SURF1 (SURF1 cytochrome c oxidase assembly factor)
- TACO1 (translational activator of cytochrome c oxidase I)

Gene set: increased csf lactate
Increased concentration of lactate in the cerebrospinal fluid. (Human Phenotype Ontology, HP_0002490)
Link: http://compbio.charite.de/hpoweb/showterm?id=HP:0002490
